Organism: Homo sapiens
Source: DISEASES (Jensen lab), knowledge channel; confidence from 1 to 5

Genes annotated directly: confidence 5, MedlinePlus (6):
- BANK1 (B cell scaffold protein with ankyrin repeats 1)
- BLK (BLK proto-oncogene, Src family tyrosine kinase)
- IRF5 (interferon regulatory factor 5)
- PTPN22 (protein tyrosine phosphatase non-receptor type 22)
- STAT4 (signal transducer and activator of transcription 4)
- TNFSF4 (TNF superfamily member 4)

Term: scleroderma
A rheumatic disease that involves the abnormal growth of connective tissue, which supports the skin and internal organs.
Identifier: DOID:419
Synonyms: dermatosclerosis
Parent terms: is a rheumatic disease; is a collagen disease
Child terms with annotated genes: systemic scleroderma (6)
